Organism: Homo sapiens
Source: Rat Genome Database disease ontology annotations
Evidence codes: IAGP association of genotype and phenotype

Genes annotated directly (1):
- PAX6 (paired box 6): IAGP from ClinVar; IAGP from OMIM; IAGP from ClinVar PMID:10234503; 2 more

Disease: Microphthalmia/Coloboma 12
Identifier: DOID:9007943
Synonyms: MCOPCB12
Parent terms: is a Isolated Microphthalmia with Coloboma
